# 3-(aminomethyl)-5-methylhexanoic acid

Organism: Homo sapiens
Source: DSigDB
Evidence: Therapeutic Target Database

Inhibitor (4):
CACNA2D1 CACNA2D2 CACNA2D3 CACNG1
